GO term: retinoid metabolic process
Species: Bos taurus
Database: Gene Ontology annotations
Description: The chemical reactions and pathways involving retinoids, any member of a class of isoprenoids that contain or are derived from four prenyl groups linked head-to-tail. Retinoids include retinol and retinal and structurally similar natural derivatives or synthetic compounds, but need not have vitamin A activity.
Identifier: GO:0001523
Synonyms: retinoid metabolism
Parent terms: is a diterpenoid metabolic process
Child terms with annotated genes: vitamin A metabolic process (2); retinol metabolic process (34); retinoic acid metabolic process (13); retinal metabolic process (11)
Aspect: biological process
Evidence codes: IBA biological aspect of ancestor; IDA direct assay; IEA electronic annotation; ISS sequence or structural similarity

Genes annotated directly (8):
- RDH5 (retinol dehydrogenase 5): involved in, IBA; IEA
- AKR1B1 (aldo-keto reductase family 1, member B1 (aldose reductase)): involved in, ISS
- ABCA4 (ATP binding cassette subfamily A member 4): involved in, IDA PMID:10075733
- DHRS3 (dehydrogenase/reductase 3): involved in, IBA
- RGR (retinal G protein coupled receptor): involved in, IEA; ISS
- RDH11 (retinol dehydrogenase 11): involved in, ISS
- DHRS4 (dehydrogenase/reductase 4): involved in, ISS
- ALDH1A1 (aldehyde dehydrogenase 1 family member A1): involved in, IDA PMID:7786847

Genes annotated directly: involved in, IEA (8):
BCO1, DGAT1, LDLR, LRAT, PNLIP, RETSAT, RPE65, TTR

Further genes annotated to more specific terms (32):
A0A3Q1NIN1, RBP1, ADH1C, ADH7, RDH16, CYP1B1, PNPLA2, DGAT2, CYP2W1, SDR16C5, CYP26C1, RDH10, AWAT2, BCO2, CYP26B1, SDR9C7, ALDH8A1, CYP1A1, CYP26A1, DHRS9, CEL, ALDH1A3, RDH8, ALDH1A2, LIPE,
RDH13, RDH14, RDH12, DHRS7, CYP1A2, HSD17B6, PNPLA4
